# PMC6918595-12864 2019 6353 MOESM1 ESM.xlsx-DEPs Up-Gene

Organism: Homo sapiens
Source: Enrichr library Rummagene signatures
Set type: gene sets mined from supplementary tables of open-access papers
Resource: https://rummagene.com/

Labelled up (36):
ACTC1, ASAH1, ATP5PO, ATP6V0A1, ATP6V1B1, ATP6V1E1, BCAT1, CD44, CKMT1A, CKMT1B, CNN1, COX7C, CRYAB, CRYZ, CSRP1, DES, DOCK8, EFHD1, ETNPPL, FABP3, GSTK1, KRT18, PACSIN2, PAPLN, PAPSS2,
PCK2, PDIA5, PODN, PRPH, RPL35A, RPS12, SLC16A1, SMTN, SYNM, TPPP3, TRIM29

Study: PMC6918595
